Primary sclerosing cholangitis
Homo sapiens, DisGeNET, all sources

UMLS: C0566602
Class: Disease or Syndrome

Score 0.3 or more (8):
- MST1 (macrophage stimulating 1)
- ABCB4 (ATP binding cassette subfamily B member 4)
- UBASH3A (ubiquitin associated and SH3 domain containing A)
- TCF4 (transcription factor 4)
- GPR35 (G protein-coupled receptor 35)
- HIF1A (hypoxia inducible factor 1 subunit alpha)
- NOS2 (nitric oxide synthase 2)
- BCL2L11 (BCL2 like 11)

Score 0.1 to 0.3 (19):
- IL2RA (interleukin 2 receptor subunit alpha)
- SH2B3 (SH2B adaptor protein 3)
- CFTR (CF transmembrane conductance regulator)
- HLA-DRB1 (major histocompatibility complex, class II, DR beta 1)
- ATXN2 (ataxin 2)
- BSN (bassoon presynaptic cytomatrix protein)
- CD226 (CD226 molecule)
- PHLDB1 (pleckstrin homology like domain family B member 1)
- SIK2 (salt inducible kinase 2)
- PRKD2 (protein kinase D2)
- ACAD8 (acyl-CoA dehydrogenase family member 8)
- HDAC7 (histone deacetylase 7)
- RIC8B (RIC8 guanine nucleotide exchange factor B)
- MMEL1 (membrane metalloendopeptidase like 1)
- BLTP1 (bridge-like lipid transfer protein family member 1)
- RMI2 (RecQ mediated genome instability 2)
- RBM45 (RNA binding motif protein 45)
- PUS10 (pseudouridine synthase 10)
- MIR4435-2HG (MIR4435-2 host gene)

Score below 0.1, mostly text-mined (237):
FUT2, HLA-B, GPBAR1, MICA, CCR5, IL2, TNF, PSC, DLAT, HLA-DQA1, HLA-DRB3, IL10, MET, ALB, CD28, CDKN2A, FBN2, GP2, HLA-C, MMP3, NOTCH1, FGF19, NR1H4, GGTLC1, NLRP3,
LOC102724197, ARSA, STS, CASP3, CD14, CEACAM5, DEFB4A, EGFR, ETS1, GPT, HLA-A, HLA-DQB1, HP, ICAM1, IFNG, IL6, CXCL8, LOXL2, MAPK3, PTGS2, STAT4, TLR4, TP53, VDR, TNFSF10,
NR1I2, SLC17A5, PYCARD, FOXP3, TLR9, HAMP, IL21, PNPLA3, MIR200B, DEFB4B, H3P10, ABCA4, AFP, AGA, JAG1, AKT1, ABCD1, ANXA2, AIRE, AREG, ADGRB3, BCL2, BCL2L1, BCL3, CFB,
C3, MS4A1, ENTPD1, CD40LG, CD47, CD68, CEACAM3, CEACAM7, CHRM3, CRK, MAPK14, CTLA4, CTNNB1, CX3CR1, DCT, DDC, DEFB1, DNASE1, SLC26A3, ELK1, ERBB2, FBL, F3, PTK2B, FOXO1,
FOXO3, FUT3, GABPA, GCLC, GCLM, NR3C1, GSTT1, HCLS1, HLA-DOA, HLA-DPB1, HLA-DRB5, HES1, IL1A, IL1B, IL1RN, IL12A, IL13, IL15, IL17A, INSRR, ISG20, LGALS3BP, LSS, MCL1, MEFV,
MEN1, MICB, KMT2A, MME, MMP1, MMP2, MMP9, MMP14, MPO, MT-CO2, NCAM1, NFE2L2, NOTCH3, NRAS, DDR2, ORM2, PAEP, PDZK1, ABCB1, PIK3CD, POLR2G, PPARA, MAPK1, PSG2, RLN2,
S100A8, S100A12, CCL20, CCL21, CCL25, SDC1, SLC10A2, SOD2, SPP1, SPTBN1, SRY, SULT2A1, TERC, TFF3, TXN, TXNRD1, VIM, AIMP2, MADCAM1, GATD3, ARID1A, AOC3, ABCB11, SOCS1, TNFRSF25,
CFLAR, HSPB3, NOL3, XPR1, DLG5, NHERF1, GRAP2, PTGES, KMT2B, NOD1, AHSA1, TXNIP, CCR9, BTG3, MGLL, KLRK1, PDZD2, TBC1D9, WWC1, KCNH4, TXN2, RNF19A, POLDIP2, B3GAT1, CD274,
ICOS, IL22, CUZD1, NEUROG3, IL23A, TM6SF2, KRT20, WDR11, USE1, RETN, AICDA, NOD2, UBE2Z, NEIL1, AGBL2, JAM3, SARNP, RSPO3, KIF12, CTHRC1, KCNH8, DEFB104A, HT, CCBE1, NANOS2,
MIR122, MIR150, MIR200C, MIR21, MIR222, DEFB104B, MIR483, CCR2, PBC2, KLRC4-KLRK1, GATD3B, MTCO2P12
